Organism: Homo sapiens
Source: Enrichr library DGIdb Drug Targets 2024
Set type: protein targets of a drug or compound
Resource: https://dgidb.org/

Genes (9):
- BDNF (brain derived neurotrophic factor)
- GABRQ (gamma-aminobutyric acid type A receptor subunit theta)
- SLC6A4 (solute carrier family 6 member 4)
- GABRP (gamma-aminobutyric acid type A receptor subunit pi)
- HTR7 (5-hydroxytryptamine receptor 7)
- SLC6A2 (solute carrier family 6 member 2)
- GRIA3 (glutamate ionotropic receptor AMPA type subunit 3)
- GABRA6 (gamma-aminobutyric acid type A receptor subunit alpha6)
- GRIK4 (glutamate ionotropic receptor kainate type subunit 4)

Set: VENLAFAXINE
